# negative regulation of T-helper 17 cell differentiation

Organism: Sus scrofa
Source: Gene Ontology annotations
Aspect: biological process
Evidence codes: IEA electronic annotation

Any process that stops, prevents or reduces the frequency, rate or extent of T-helper 17 cell differentiation.

Genes annotated directly: involved in, IEA (7):
ASCL2 FOXP3 IL2 RC3H1 RC3H2 SMAD7 TBX21

Further genes annotated to more specific terms (4):
JAK3, STAT5A, CD69, LOXL3

Identifier: GO:2000320
Parent terms: is a negative regulation of immune effector process; is a negative regulation of T-helper cell differentiation; is a negative regulation of T-helper 17 type immune response; is a regulation of T-helper 17 cell differentiation
Regulates: negatively regulates T-helper 17 cell differentiation
Child terms with annotated genes: negative regulation of T-helper 17 cell lineage commitment (5)
